Organism: Nakaseomyces glabratus CBS 138
Source: Gene Ontology annotations
Aspect: molecular function
Evidence codes: IEA electronic annotation; ISO sequence orthology

Genes annotated directly (3):
- LSU: enables, ISO PMID:12527359
- VAR1: enables, ISO PMID:3900417; ISO PMID:12527359; IEA
- SSU: enables, ISO PMID:12527359

Genes annotated directly: enables, IEA (49):
- CAGL0A00979g
- CAGL0A03278g
- CAGL0B01203g
- CAGL0B01793g
- CAGL0B04257g
- CAGL0C01435g
- CAGL0E02013g
- CAGL0F01045g
- CAGL0F02937g
- CAGL0G01826g
- CAGL0G02079g
- CAGL0G02475g
- CAGL0G03575g
- CAGL0G05940g
- CAGL0G06490g
- CAGL0G07227g
- CAGL0G08173g
- CAGL0G09130g
- CAGL0G09713g
- CAGL0H03883g
- CAGL0H04521g
- CAGL0H08734g
- CAGL0H08976g
- CAGL0I00792g
- CAGL0I01826g
- CAGL0J03234g
- CAGL0J09086g
- CAGL0K00671g
- CAGL0K02123g
- CAGL0K03135g
- CAGL0K04587g
- CAGL0K06149g
- CAGL0K06567g
- CAGL0K07414g
- CAGL0K12826g
- CAGL0L06886g
- CAGL0L08110g
- CAGL0L08114g
- CAGL0L08118g
- CAGL0M00814g
- CAGL0M02695g
- CAGL0M02849g
- CAGL0M03861g
- CAGL0M06523g
- CAGL0M10241g
- CAGL0M12408g
- RPL16A
- RPL28 (60S ribosomal protein uL15)
- RPL9B

GO term: structural constituent of ribosome
The action of a molecule that contributes to the structural integrity of the ribosome.
Identifier: GO:0003735
Parent terms: is a structural molecule activity
